Organism: Homo sapiens
Source: Enrichr library Rummagene kinases
Set type: gene sets mined from supplementary tables of open-access papers
Resource: https://rummagene.com/

Genes (648):
NONO, MUC1, PTTG2, DCTPP1, MRE11, PARP2, RUVBL1, CPAP, SOX4, POLR2H, MGME1, KDM4D, DDX11L8, NHEJ1, ERCC1, GLRX2, AURKA, TCEA1, CDK9, NPAS2, XPA, TRIM28, ALKBH3, DCLRE1B, COPS3,
FGF10, UBC, TONSL, GTF2H2, POLA1, USP10, KAT5, CCNH, NEK11, RFC1, DEK, RPS3, CHEK1, DCLRE1A, RBM14-RBM4, EXO1, POLR2L, CNOT11, PARP4, POLQ, SUMO2, SLX1A, HMGN1, RAD51AP1, UNG,
PARK7, ARID3A, CCNB1IP1, MRPS11, CDKN1B, CDKN1A, CASP9, MAPKAPK2, BRCA2, PPP5C, RNASEH2B, NABP1, TERF2IP, NEK1, ERCC6, RPS27A, CLSPN, POLM, EXO5, TIPRL, H4C2, KDM4F, GTF2H5, CDC25C, PRDM7,
EYA1, RAD23A, FANCA, EME2, COPS2, POLR2B, MNAT1, TMEM161A, MSH6, GPS1, SETX, MCM8, ATF2, UVSSA, DDX11, SPRTN, HMGA2, NSMCE1, THOC5, ALKBH5, TEX19, USP51, SYCE3, TEX15, APBB1,
GINS2, FAN1, ASCC2, REV1, CETN2, SPO11, MAP3K20, H4C4, TICRR, PSMC3IP, TP53, TWIST1, POLD4, POLL, MDM2, TIMELESS, PRMT1, H4C6, SWI5, TREX1, BTG2, CLOCK, SUPT16H, SMARCB1, MBD4,
RNF212, COPS5, AP5S1, NSMCE4A, SFPQ, CSNK1E, FOXM1, CDC5L, RGCC, PALB2, OTUB1, EMSY, KDM1A, WRN, UFD1, PPP4R2, PRMT6, MMS19, H4C16, POLD2, MAPK14, IGHMBP2, PDS5A, BAX, UIMC1,
MGMT, CBX8, HUS1, MORF4L2, HELQ, ETAA1, SWSAP1, RAD52, NOP53, COPS7A, RAD54L, SETD2, PTTG3P, GIGYF2, RMI2, CNOT8, RAD21, BABAM2, MRNIP, TDG, ATM, CASP2, PMS2, REC8, STUB1,
CNOT1, TDP1, POLR2F, DDX12P, RFC5, TRIP13, UBE2W, H4C1, TP53BP1, TAOK3, TOP3A, ERCC2, CHAF1A, BLM, EPC2, KLHL15, TOPBP1, CDC14B, NSMCE2, PSMD14, INO80D, SMC6, H4C15, PRDM9, AKT1,
DDX1, RINT1, ASCC3, LIG4, PRKDC, ASCC1, PLK1, E2F4, TFDP2, DHX9, FBH1, ZBTB32, CIB1, SMG1, FANCG, H4C3, SMC3, MAD2L2, HELB, H4C8, ALKBH1, CDK7, TP73, MUTYH, POLR2D,
NUCKS1, UBE2NL, HSF1, XRCC1, MCM9, PTPN11, PIDD1, INO80C, E2F8, FBXO4, ZSWIM7, EYA4, FANCF, UBE2L6, INTS7, PEDS1, CARM1, POLR2A, ATXN3, RAD51B, ASTE1, AQR, USP28, SFR1, PIF1,
NEIL3, BRCA1, FANCD2, POLB, PLK3, TERF2, PRIMPOL, KIF22, LTO1, VCP, FANCI, COPS4, H4C12, PRKCG, INO80E, CDC7, CASP6, UBE2I, CDK2, MLH1, CNOT4, CNOT3, CINP, ABL1, ENDOV,
EIF2AK4, UBE2V2, H4C11, MEIOC, TAOK2, MSH4, SUMO3, CNTD1, TEX11, NUDT15, CUL4A, SPATA22, CCND1, SYF2, HFM1, INIP, PSME4, RADX, SETMAR, HINFP, CENPX, NSMCE3, PIAS4, NBN, APLF,
MPG, TEX12, RAD54B, WAC, SIRT1, MSH3, CCAR2, CASP7, UBE2U, MSH2, CHAF1B, UBB, MDM4, PAGR1, CNOT10, CDKN2D, E2F7, LIG1, AP5Z1, RPAIN, ERCC5, UBR5, ISY1-RAB43, REV3L, ZFYVE26,
SFN, FEN1, XPC, PLAGL1, FANCM, NEIL1, PTTG1, SSRP1, NCOA6, CHEK2, ATR, TDP2, HERC2, XRCC5, USP45, RAD18, HMGB2, BABAM1, COPS8, PEA15, SUMO1, EXD2, MRPS9, PCNA, BARD1,
RBL2, H2AX, RPA3, OGG1, CHRNA4, UBA52, GADD45A, RRM2B, POLN, H4C14, RPL26L1, POLI, TAOK1, POLR2K, ALKBH2, GTF2H2C_2, ERCC4, BCL2, EME1, RNF111, POLG2, GTF2H3, ACTR5, TIGAR, RNF8,
TFPT, TFDP3, UBE2D3, PCLAF, SLF2, RIF1, CDC14C, DOT1L, EYA2, TFIP11, APTX, FANCB, POLR2E, SIRT6, RBM14, MCMDC2, CNOT2, UBA7, H4C5, NSD2, POLG, TRRAP, DDB2, SMARCAL1, RAD50,
TRIP12, SMC1A, RFC3, USP1, DNA2, POLR2I, DTX3L, APEX2, COPS7B, DTL, RPA2, WDR33, GML, CEP63, MTA1, MEN1, PARP1, RNF168, CNOT6, CNOT9, ACTL6A, ZNF385A, FAAP100, TRIM25, ATRIP,
ABRAXAS1, NFRKB, MEIOB, CHD1L, RPS27L, CCNB1, H4C9, CYREN, UBE2A, MORF4L1, MLH3, PRPF19, MMS22L, POLR2C, NEXMIF, TREX2, RFC4, PPIE, ESCO2, CFAP410, BACH1, TPTEP2-CSNK1E, MC1R, HMGA1, USP7,
POLE, BOD1L1, TOP2B, RUVBL2, GTSE1, CUL4B, CEP164, COPS6, RBX1, ZNF830, FAAP20, RAD51D, SLF1, POLK, INO80B, SLC30A9, RBBP8, MCRS1, EYA3, PAXIP1, FAAP24, TOP2A, RTEL1, NEIL2, TTC5,
CNOT7, FANCL, RAD9B, E2F1, ERCC8, KASH5, FBXO31, FANCE, CASP3, RCHY1, UBE2T, PARP3, HMGB1, RAD9A, XRCC2, POLE2, MRPS26, TERT, CDK5RAP3, ANKLE1, KIN, BCCIP, NUDT1, USP47, CENPS-CORT,
ISY1, USP43, EID3, THOC1, ACTR8, AXIN2, PEDS1-UBE2V1, CDC45, RAD23B, NPM1, FAM168A, RECQL5, NTHL1, POLR2J2, KDM2A, EEPD1, ERCC3, TP63, FTO, RPL26, CDK1, SPIDR, CRADD, RNASEH2A, WDR48,
FBXO6, POLR2J, FIGN, BRCC3, FEM1B, TENT4A, GTF2H1, MND1, MDC1, SLX1B, DDB1, TFDP1, PAXX, XAB2, GTF2H4, FZR1, PCBP4, NUDT16L1, DDX39B, ERCC6L2, WDR76, UPF1, FANCC, CRY1, MARF1,
RAD21L1, FOXO4, RAD1, SYCP1, CEBPG, RAD17, ZBTB1, POLD3, ZNF365, UBR2, ZRANB3, POLH, NPLOC4, UVRAG, DONSON, PLK2, JMY, ISG15, RNF169, ATRX, BRSK1, H2AC25, NABP2, FIGNL2, DMAP1,
PNKP, YY1, DMC1, RAD51, TNP1, UCHL5, PDS5B, GINS4, CDCA5, TIPIN, UBE2B, RBM17, POLD1, MRPS35, TRIAP1, USP3, XRCC3, FIGNL1, SMUG1, PMS1, RMI1, LIG3, INO80, DCLRE1C, ASF1A,
MTOR, PPP4C, BRIP1, EP300, SLX4, PARP9, WRNIP1, UHRF1, ATP23, RHNO1, CENPS, RDM1, GTF2H2C, EGFR, SHPRH, APEX1, NUDT16, BBC3, XRCC6, INTS3, RAD51C, H4C13, MSH5, GGN, PML,
RFWD3, CNOT6L, KDM4E, KLHDC3, MUS81, POLR2G, CCNO, FOXN3, RFC2, RPA1, RECQL, CBS, POLR2J3, HUWE1, GEN1, BIRC5, XRCC4, CNOT12, PARPBP, HUS1B, UBE2N, SMC5, SMARCAD1

Set: PMC6335974-Table 1.XLSX-DDR Genes summary-Human Gene DDR1
Study: PMC6335974
